Set: focal adhesion
Species: Homo sapiens
Database: Harmonizome dataset GO Cellular Component Annotations 2025
Description: Small region on the surface of a cell that anchors the cell to the extracellular matrix and that forms a point of termination of actin filaments. (Gene Ontology, GO_0005925)
Link: http://amigo.geneontology.org/amigo/term/GO:0005925
Set type: cellular component
Association: gene-cellular component associations from curated gene annotations
Measurement: association by literature curation

Genes (388):
TLN2, FHL2, ARMC5, ARPC5, ILK, CAV1, FGFR3, HACD3, CAPN5, PDGFRB, TPM4, ACTN1, PTPRA, RPL6, IL16, GNA12, S100A7, ALKBH6, SORBS1, PARVB, ACTG1, RPLP1, VCL, RPLP2, RPL27,
SLC4A2, IL33R, SRC, LIMA1, BSG, HCK, PEAK1, ENG, HSPB1, EFS, ADAM10, YWHAB, HSP90B1, DLC1, SLC9A1, HSPA9, TLN1, RPS11, RPS29, MAPRE1, MMP14, CSRP2, PALLD, ATP6V0A2, HSPG2,
ANXA6, GLYAT, GDI2, LAMTOR3, TES, RSU1, ITGB3, STX16, SVIL, VPS72, RPS3, AKAP12, PTPRC, RPL37A, SLC9A5, RAB21, USP33, THSD1, PCBP2, SNTB1, SPRY4, LMLN, ITGB1, ENAH, FZD1,
PXDN, NCSTN, PDLIM7, TGFB1I1, ADAM17, RPL10A, FBLIM1, RPL3, FLNB, MAPK3, ADD1, CDH2, EFNB2, NEXN, NPM1, SORBS3, NCKAP1, ITGA11, LASP1, CD44, LIMS2, ADGRE5, ARHGAP24, SYNPO2, HSPA1B,
PDCD6IP, PDLIM1, ARPC3, NHERF2, MARCKS, YWHAE, MPZL1, CDC42, ACTN2, GSN, RAB10, FLNA, RPS10, FERMT1, ITGB5, MSN, SNTB2, EPB41L2, GIT1, CTNNB1, PFN1, IQGAP1, MDC1, RPL12, AHNAK,
PARVA, PPP1CC, RPS8, RPS5, TNS3, CORO1C, ARL14EP, CD151, RND3, NECTIN2, DAB2, DDR2, PPP1CB, UNC13D, ITGBL1, POTEF, LPXN, RAC2, ARPC2, ARPC5L, MAPRE2, KLF11, CYFIP1, SYNE2, PIP5K1C,
TLE2, RPS13, SHROOM4, FAT1, TNS1, ITGB4, CORO2B, RPL7A, RPLP0, JAK1, CALR, LMO7, MAP4K4, ALCAM, C1D, CSPG4, FOCAD, NME2, ARHGEF7, G3BP1, UBOX5, NRAS, FBLN7, PPIA, ITGA4,
ARF6, MAP2K2, EHD3, REXO2, TNFSF13B, BCAR3, PACSIN2, RPS15, TGM2, PAK4, MPRIP, RALA, RPL31, ITGAV, ADGRB1, CAPN2, GFRAL, HNRNPK, ZYX, RPL18, RPL30, P4HB, RPS17, PPP1R12A, FZD2,
RPL23, TADA1, RPS2, RPS16, ARF1, FLRT2, CFH, TWF1, PEAK3, PRAG1, PVR, TRPV4, CDC42EP1, DNM2, PGM5, RPS9, XIRP1, FLT1, ACTN3, IRF2, YES1, RHOA, PTK7, RPL38, YWHAQ,
FAM107A, GNA13, HSPA1A, FLNC, ITGA5, ITGB2, TNNC1, PTK2B, DPP4, CLASP2, ACTR2, IGF2R, DND1, MYH9, ITGB7, FLOT1, TSPAN4, PIP5K1A, CDH13, RRAS, AFAP1, CPNE3, NEDD9, FLRT1, TRIOBP,
RPL13A, SRP68, CAPN1, TSPAN9, PPFIA1, ATP6V0C, CAV2, RNASE1, RPL4, EZR, CD9, RDX, RPL9, CORO1B, CAP1, PI4KA, B2M, DOCK7, TM4SF20, YWHAG, SLC6A4, LAYN, TNS2, SRCIN1, SCARF2,
RPS18, ACTR3, VIM, GLMN, RPL5, XIRP2, ITGA6, MRC2, ALOX15B, THY1, MCAM, CD59, GNB2, JUP, RPS3A, ITGA2, ANXA5, CTTN, CNN3, RPS19, CLASP1, RHOB, ITGA3, CHORDC1, KIF23,
CNN1, HSPA5, LIMD1, ITGA1, GJA1, LPP, PARVG, RRAS2, EGFR, SENP1, ASAP3, ICAM1, PHLDB2, ARHGEF2, ABCB4, GIT2, PROCR, CSRP1, ACTN4, RHOG, MISP, YWHAZ, NRP1, GRB7, CASK,
ITGB8, TNS4, MAPK1, CD99L2, JAK2, CAV3, NUMB, RPS7, HSPA8, ARPC1B, RPL8, RPS14, CNN2, MAP2K1, ITGA8, ARHGAP22, PKN2, DST, AIF1L, SCARB2, CLTC, ACTC1, FLOT2, ITGB6, PLAU,
CASS4, PDIA3, CD81, FES, RPL22, PRKAR2A, LAP3, MMP12, EPHA2, LIMS1, PPFIBP1, BCAR1, PPIB, TRIP6, HYOU1, L1CAM, CD46, CTNNA1, ADAM9, PABPC1, PLAUR, DAG1, SNAP23, PTK2, RPL7,
FERMT2, PLEC, HMGA1, CD99, EVL, ITGB1BP1, VASP, NFASC, TOX4, RPL19, RPS4X, AVIL, ANXA1
